Gene set: Chorioretinal dysplasia
Species: Homo sapiens
Database: Enrichr library DisGeNET
Set type: genes associated with a disease
Resource: https://www.disgenet.org

Genes (17):
POMT1, COL4A1, POMGNT2, TUBGCP6, KIF11, POMK, B3GALNT2, TUBGCP4, LARGE1, RXYLT1, CRPPA, POMGNT1, FKRP, FKTN, DAG1, POMT2, B4GAT1
